Set: mir922
Species: Homo sapiens
Database: Harmonizome dataset GeneRIF Biological Term Annotations
Description: microRNA 922. microRNAs (miRNAs) are short (20-24 nt) non-coding RNAs that are involved in post-transcriptional regulation of gene expression in multicellular organisms by affecting both the stability and translation of mRNAs. miRNAs are transcribed by RNA polymerase II as part of capped and polyadenylated primary transcripts (pri-miRNAs) that can be either protein-coding or non-coding. The primary transcript is cleaved by the Drosha ribonuclease III enzyme to produce an approximately 70-nt stem-loop precursor miRNA (pre-miRNA), which is further cleaved by the cytoplasmic Dicer ribonuclease to generate the mature miRNA and antisense miRNA star (miRNA*) products. The mature miRNA is incorporated into a RNA-induced silencing complex (RISC), which recognizes target mRNAs through imperfect base pairing with the miRNA and most commonly results in translational inhibition or destabilization of the target mRNA. The RefSeq represents the predicted microRNA stem-loop. [provided by RefSeq, Sep 2009] (NCBI Entrez Gene Database, 100126321)
Set type: biological term
Association: gene-biological term associations from literature-supported statements describing functions of genes
Measurement: association by literature curation

Genes (3):
MIR633 MIR181C MIR922
